PCGF5 (polycomb group ring finger 5)
Homo sapiens, GTRD 20.06

Method: at least one ChIP-seq meta-cluster of the factor in the promoter, -1000 to +100 bp from the transcription start site

Bound genes (4):
MCC, FBXL14, PLEKHG2, ENSG00000235013
